Organism: Homo sapiens
Source: miEAA, miRPathDB GO Biological process mature

microRNAs (1):
hsa-miR-1-3p

microRNA set: positive regulation of MDA-5 signaling pathway
